Set: mmu-let-7f-5p
Species: Mus musculus
Database: Enrichr library miRTarBase 2017
Set type: experimentally supported targets of a microRNA
Resource: http://mirtarbase.mbc.nctu.edu.tw/

Genes (11):
Anapc2, Armc2, Atp2b2, Fbxl14, Gnl3l, Ifnar1, Meis2, Msi2, Nf2, Nup214, ZNF444
